refolding
Homo sapiens, Harmonizome dataset GeneRIF Biological Term Annotations

Set type: biological term
Association: gene-biological term associations from literature-supported statements describing functions of genes
Measurement: association by literature curation

Genes (51):
SPINT2, CRYBB1, HSP90AA1, CKB, REV1, GCG, NCOA4, PPID, CXCL13, MBP, PDE8A, HSPA4, BAG1, SOD1, TNFSF10, PRNP, TAX1BP3, HSPBP1, VEGFA, PDIA3, HSPA8, CRYGD, GSTP1, UCP3, RELA,
HSPB1, CXCR1, GLP1R, TP53, DNAJA2, SERPINI1, HSPA5, VWF, GAPDHS, AMH, DNAJB1, DNAJA1, CCR5, DNAJB1P1, ADORA2A, ALB, UCP2, CD86, AFP, CKM, MMP14, TMBIM6, SUSD4, PPIA, INS,
HSPB7
